Gene set: snw1
Organism: Homo sapiens
Source: Harmonizome dataset GeneRIF Biological Term Annotations
Set type: biological term
Association: gene-biological term associations from literature-supported statements describing functions of genes
Measurement: association by literature curation
SNW domain containing 1. This gene, a member of the SNW gene family, encodes a coactivator that enhances transcription from some Pol II promoters. This coactivator can bind to the ligand-binding domain of the vitamin D receptor and to retinoid receptors to enhance vitamin D-, retinoic acid-, estrogen-, and glucocorticoid-mediated gene expression. It can also function as a splicing factor by interacting with poly(A)-binding protein 2 to directly control the expression of muscle-specific genes at the transcriptional level. Finally, the protein may be involved in oncogenesis since it interacts with a region of SKI oncoproteins that is required for transforming activity. [provided by RefSeq, Jul 2008] (NCBI Entrez Gene Database, 22938)

Genes (3):
- APC2 (APC regulator of Wnt signaling pathway 2)
- CDCA5 (cell division cycle associated 5)
- SNW1 (SNW domain containing 1)
